Disease: Neuroferritinopathy
Species: Homo sapiens
Database: DisGeNET, all sources
UMLS: C1853578
Class: Disease or Syndrome

Score 0.3 or more (1):
FTL

Score below 0.1, mostly text-mined (16):
- PLA2G6 (phospholipase A2 group VI)
- CASP3 (caspase 3)
- ATN1 (atrophin 1)
- FLT1 (fms related receptor tyrosine kinase 1)
- FXN (frataxin)
- FTH1 (ferritin heavy chain 1)
- PLA2G1B (phospholipase A2 group IB)
- TBP (TATA-box binding protein)
- YWHAZ (tyrosine 3-monooxygenase/tryptophan 5-monooxygenase activation protein zeta)
- PANK1 (pantothenate kinase 1)
- JPH3 (junctophilin 3)
- NGB (neuroglobin)
- FA2H (fatty acid 2-hydroxylase)
- PANK2 (pantothenate kinase 2)
- FTMT (ferritin mitochondrial)
- PLB1 (phospholipase B1)
